serine/threonine protein kinase complex (GO:1902554)
Caenorhabditis elegans, WormEnrichr library Coexpression Predicted GO Cellular Component 2018

Set type: genes predicted for the term from their co-expression with genes already linked to it

Genes (162):
abts-3, acr-5, acr-6, afd-1, agef-1, apc-17, arl-13, atf-7, atg-9, atl-1, B0198.3, bam-2, camt-1, cand-1, cbp-1, cdk-5, ced-1, cfi-1, chc-1, che-3, ckk-1, cls-2, cnt-2, crh-1, daf-1,
daf-2, daf-4, daf-5, daf-8, dapk-1, dcaf-1, dgk-1, din-1, dop-2, dpy-21, dyn-1, eel-1, egl-2, egl-27, egl-4, elpc-2, emb-8, etr-1, exp-1, F25B5.5, F46F11.1, F54B3.1, F59E12.6, fbxl-1, frm-1,
gcn-1, gpa-7, hda-4, hif-1, hipr-1, hmr-1, hpo-11, ida-1, itsn-1, jac-1, jnk-1, K11H12.9, klp-4, larp-1, let-526, let-711, let-756, let-765, lev-10, lgc-31, lin-14, lpin-1, lrp-2, magi-1, mak-1,
mapk-15, mca-3, mdt-15, mdt-17, mef-2, metr-1, mgl-2, mgl-3, mml-1, mnk-1, mpz-1, ncr-1, nhl-2, nhr-114, npr-14, npr-23, osm-3, pad-1, phkb-1, phm-2, pis-1, plx-1, plx-2, pqn-80, ptp-1,
qui-1, rabx-5, rha-2, rme-8, rpm-1, rpoa-1, rrf-3, sax-7, sdc-3, sea-2, sel-2, ser-3, set-16, sma-9, smp-1, snrp-200, spsb-1, ssl-1, str-204, str-208, sup-37, sydn-1, syg-1, tat-5, tax-6,
tbc-8, ten-1, tftc-1, tra-1, trk-1, trp-2, trpp-8, trr-1, twk-13, twk-39, ubr-4, unc-10, unc-103, unc-104, unc-16, unc-26, unc-31, unc-32, unc-40, unc-49, unc-63, unc-68, unc-73, unc-77, unc-79,
unc-80, uso-1, vab-1, vab-10, vps-15, Y54E2A.4, zag-1, zfh-2, zfp-1, znfx-1, ztf-17, zyg-8
